# SALL3 (spalt like transcription factor 3)

Organism: Homo sapiens
Source: ChEA3 tissue library, retina
Content: genes co-expressed with the factor in samples of this tissue

Co-expressed genes (300):
DSCAM, CRHR1, RHBDL3, PHLPP1, NRXN3, C3orf70, TBX2, TCF4, CACNG5, SLC1A7, ZNF536, TFAP2B, CELF4, KDR, RGS8, PROX1, CADPS, CADM3, VSTM2B, MYT1, CNTNAP4, KLHDC8A, FAM168A, ZDHHC8BP, SETBP1,
IL1RAPL2, TRIM9, KIF1B, TRIB2, TOX3, LGI4, CHD5, CLASP2, UNC13A, AGAP1, VSX2, SEMA5B, MYO15B, EPHA3, VSX1, GRIA4, GRM6, SLC35F1, ZNF385B, MIR9-1HG, BPTF, PCYT1B, MSI1, ITSN1, ANKS1A,
NRCAM, NLGN4X, KIZ, PAK3, TRAK1, MEGF10, NSG2, MCF2L, SPTAN1, GABBR2, BTBD8, CASTOR3P, RIMBP2, SLC6A17, CACNA2D2, AFF2, ST18, SEPTIN6, GATB, BMAL1, KCNAB3, MAST1, ADARB1, DLG2, ATCAY,
CELF6, NCAM1, RASA4, CECR2, TRIM67, BTRC, CNTNAP2, SYT6, CHN2, PCDH11X, PCBP4, CXXC4, PTPRT, ASTN1, EPB41, GLRA2, ARHGAP32, GRIA1, TTYH1, PRKACB, SLC8A2, PEA15, NCOA2, SORCS2, CA10,
NIN, TENM1, PCLO, TENM2, NRXN2, IGF1R, ANK3, DCAF8, TLE3, NNAT, ZNF772, FBXW7, NEUROD4, SRRM4, NEXMIF, SMPD3, CORO2B, ZNF521, RUNDC3A, SAMD14, TRIM2, FABP7, SRGAP3, HELZ, SCN2A,
NEUROD1, ULK3, GRIA3, COX20, DISP3, LHX4, DOP1A, NOL4, ADAM22, PPFIA2, ATP9A, HERC1, ST8SIA3, PRKCB, HECTD4, JPH4, EML1, MAP6, TSPOAP1, FAM219B, CCNG2, THSD7A, H3-3B, NUDT3, B3GALT2,
MGARP, TBC1D24, ZNF135, CABP2, MYT1L, RD3L, HEYL, CLASP1, DIRAS2, NTNG2, SCN3B, CELF5, SYNDIG1, SRRM3, RHOT1, GRIK1, MAGI1, LSM11, PAK5, ADCY8, ZNF586, TNRC6C, KAT6A, ZNF594, MPPED2,
ARHGEF7, CTBP2, SPON1, LRRC37B, BRSK2, ZSWIM5, PCDHAC2, DCLK2, NR2E3, ACKR1, PTPRZ1, MGAT3, RNF112, CHD6, OTUD7A, NOL4L, LRRC37BP1, NBEA, ESRRG, MEGF11, NLGN3, CKB, FAM110B, KATNIP, PDE9A,
KCTD15, GPR85, MDGA2, ANGPTL1, NCOA1, AGO4, ZNF606, PDZD4, KMT5B, VEZF1, TFAP2C, KCNA2, RAP1GAP, SLAIN1, KCNQ3, DTX1, VPS36, GDAP1, KCNK3, RUFY3, TMEM179, GPR153, ZNF423, PLXDC1, MARCHF1,
RBFOX1, CACNG3, BCOR, RALGAPA2, ZNF609, CHGB, MAP3K13, PREX1, PIPOX, NRXN1, RAX, MYO9A, IGSF9, PCDH19, B3GLCT, ZNF641, ZNF532, IGSF9B, LETM1P2, SLITRK6, DNAAF9, GPM6B, BACH2, SLITRK2, CSRNP3,
UBN2, ASXL3, GPM6A, ARHGEF12, ZNF608, ATG2B, KRT17P2, BHLHE22, ANKRD33B, SMAD2, PMEPA1, RP11-96L14.7, ST6GAL2, PTPRD, KMT2E, GABRB3, RIMS4, SLC25A27, NF1, KLHDC2, MAP2, KDM5B, EPM2AIP1, ADARB2, GRIK3,
SV2A, SLC12A6, ABCC8, PLEKHM3, SAR1AP4, PHF24, FEZF2, CILK1, SEMA6A, MTURN, EZH1, ZEB2, ABAT, ZNF671, CDH20, TTC3, FOXO3, PIP4K2B, CAMK2B, ANGEL1, TERF2IP, SECISBP2L, FGF14, PCDH8, C11orf87
